Organism: Mus musculus
Source: miEAA, miRWalk GO mature

microRNAs (27):
- mmu-let-7b-5p
- mmu-mir-100
- mmu-miR-124-3p
- mmu-miR-125b-5p
- mmu-miR-136-5p
- mmu-miR-149-5p
- mmu-miR-15a-5p
- mmu-miR-17-5p
- mmu-miR-181a-5p
- mmu-miR-190a-5p
- mmu-miR-19b-3p
- mmu-miR-223-3p
- mmu-miR-24-3p
- mmu-miR-26a-5p
- mmu-miR-297a-5p
- mmu-miR-301b-3p
- mmu-miR-30e-5p
- mmu-miR-324-3p
- mmu-miR-340-5p
- mmu-miR-34b-5p
- mmu-miR-425-5p
- mmu-miR-451a
- mmu-miR-468-3p
- mmu-miR-541-5p
- mmu-miR-758-3p
- mmu-miR-7b-5p
- mmu-miR-9-5p

microRNA set: GO0004386 helicase activity
